SZ in rostral cingulate cortex
Homo sapiens, Harmonizome dataset Allen Brain Atlas Prenatal Human Brain Tissue Gene Expression Profiles

Set type: tissue
Association: gene-tissue associations by differential expression of gene across tissues
Measurement: gene expression by microarray

High expression (363):
SH2D7, SPRR2A, TTC16, CDCA5, TRIM43, LOC284837, ABCG1, PPP2R2B, HAO1, USP17L25, ADGRD2, CRISP1, ADA2, DYTN, PGAP2, KRTAP9-4, PDLIM1, ZSCAN26, DISP3, KRT38, FRMD4A, ARID3B, SPRED2, IL5, FCRL5,
ZNF250, LOC220077, PALMD, ZNF354A, MAFF, TBX1, CSF2RB, SMPD5, EPHA3, VWA5B2, TMSB4XP8, CTNNA3, EPS8L3, PRSS12, GZMK, OR4A16, ZNF300, PDHA1, LEMD1, C6orf62, NRP1, CD96, ZNF570, BLTP3B, TMEM31,
TREH, AGO3, GIGYF1, OR8U3, SHOX, NFIC, GTF2IP1, VN1R64P, KRIT1, LINC01191, DCT, SPATA1, HSPC081, FGFR2, FLJ38576, DAAM2, CLDN17, ZNF441, ICOS, SLC4A8, DPY19L1, CCER2, DCDC2B, ROCK1, UGT3A1,
ZNF627, LRP8, TTLL10, SPRR2C, TP53INP2, LEKR1, MTBP, PPFIBP2, OR6K2, GSTM2, PRSS54, SLC17A4, ZNF257, KCNK15, SPRR2E, FOXD2-AS1, GAL3ST2, OR2A12, SPDYE2B, MIRLET7BHG, SMIM22, GTF3C2, BCAS1, SEMA3C, INSM1,
DEFB129, FBXO40, ITPRIP, CBARP, B3GALT1, LOC730183, ZC3HC1, GBP2, C4BPB, SEMG1, TXNIP, MYNN, LOC440180, SLC43A3, EEF1AKMT3, DDX50, EEF1G, CEP85L, DUS1L, PHC2, METTL4, CLCF1, C8A, UNC5D, FBXW11,
NFKBIB, AKT1S1, GPR150, PRKX, POM121L1P, NANOGP1, LSM12, ZC4H2, MTCP1, E2F4, EPOP, FMNL2, TRIM63, CHUK, HUNK, PAX7, CCNB1IP1, LOC389765, SLC1A2, ZNF439, PTX3, COX4I2, ESR2, RETNLB, LINC00482,
SPG21, MIR99AHG, BMS1P2, ZNF321P, NPAT, F2RL1, IVNS1ABP, CEBPE, ZBED2, OR10A6, CROCCP3, ZNF700, PYHIN1, NLRP2, WDFY2, KRT80, UGT8, SH3RF3, KIZ, S1PR3, PRKY, ATG10, TNFSF8, ERCC1, FAM53B,
SPRR2D, LINC00301, MAS1L, OFD1, TAS2R7, MAK16, ZNF823, RPS2, ZBTB33, SPATA32, ALDH8A1, PLXNA2, MOG, STX2, MS4A1, DCLK2, NUDT8, CYP3A43, FPR2, KIR2DL1, ZNF564, PRSS53, MUC3A, ZNF799, VSX1,
POLR1HASP, CENPB, CRYGS, DUX4L15, ZNF252P-AS1, ZFP91, YY2, CCDC86, SPATA31E1, LINC00442, OR10AD1, ATAD2, ADAMTSL4-AS1, MAGEC3, SLC36A3, LHB, OR8K1, OR7E5P, CLRN2, NHLH1, NEUROG3, URI1, ACO1, OGT, IPO5P1,
ZNF491, ESD, SLC5A11, MARF1, RBPJL, PARN, SP7, ALDH9A1, LAMB2P1, PRELID3B, CLEC2D, STAU1, SLC39A14, FAM13A, NEK3, SSX3, ZNF544, ANGPTL7, NR6A1, CA1, SYNGAP1, TMEM198B, FOLH1, ZNF266, ALDH1B1,
GRK4, NAT16, ACP3, MYL9, LINC00115, NME3, PGAP1, LYPD3, STAP1, OR2H1, ANKS6, PCDHB16, MROH1, EVI2A, KRTAP6-2, ZBP1, ZC3H8, SLC26A10P, VN1R10P, LAMB1, ITPRID2, LOC780529, TP53INP1, MYH8, DEFB132,
DHX15, SEMA4D, VNN1, CD247, ANGPTL4, ITGB1BP2, COPA, NUFIP1, TMEM33, BTBD18, KBTBD2, PHLDA1, PIK3AP1, LOC554174, SH2D6, MIDEAS, SNHG29, GUCY2GP, RBPJP6, UGT1A9, CCDC140, ST6GALNAC1, ELN, FABP5P3, POTEJ,
METAP2, ZBTB37, UTP23, BPIFA3, TINAG, FCGBP, C16orf90, MRPL30, INTS8, LSR, CREB3L4, FYN, SOX10, SH3RF3-AS1, LINC01233, THOC6, RPL6, REG1CP, CD34, ASF1A, PRP4K, LOC642943, IKBKB, MYO1H, RECQL,
C22orf46P, CRLF3, HHLA1, AK9, KIF7, TPT1, ZNF559, RARG, UBTFL1, CHMP3, CHRDL1, CNOT2, NOX4, GLYAT, LINC01089, UTS2, KLHL15, PLXNB1, MRM2, RTP5, ARID5A, FOXN4, RLBP1, MKLN1, WASH2P,
RPL34, TAS2R20, DDAH2, HIVEP3, CRADD, RPL29, CLPS, CPSF3, ADAMTS7, ANKRD40CL, SLC24A5, SLC52A3, SP100

Low expression (337):
URB1, ING2, JAK2, CUEDC1, AP3M2, RPP38, NDUFC1, NDUFA1, GRK5, NFATC2IP, FAM20B, YAF2, TENM3, C11orf87, PSMG1, COPS9, UBL5, GALNT3, C2CD2, EID1, FBXL22, SDC1, SPRYD4, UQCRFS1, ZNF165,
FBXL17, RHOQP3, NDUFAB1, LMLN, ARMC2, CDH8, UBL3, SNN, CHMP4B, PGAM4, SQSTM1, MAP1LC3BP1, ST20-AS1, ENTREP3, LGALS13, ISOC1, PHPT1, GPRASP2, SLC25A40, POLE4, NRN1L, PPM1K, WWP1, LOC400684, MAP1LC3B,
LRRC38, MYLK4, LAMTOR2, CASR, NUDT16L1, CFAP206, SLC2A11, RNF123, NFE2L1, NDUFA8, CDK14, NUBPL, TIRAP, CAMK4, MTHFD1L, ABITRAM, SLC27A6, WWOX, TMC7, CDKL2, TPRG1L, PRDX5, POLR2L, RIOK3, ASB2,
GALT, RAB11B, ARL17B, C22orf23, AK5, HAUS2, COX18, CETN2, NQO1, VDAC1, GSPT2, OSCP1, ARFGEF2, PTPN3, SLIT1, KCMF1, NAPG, MORN1, SH3GLB2, SLC25A14, NIBAN3, DYNLT2B, TRAPPC2L, KCNA4, TMEM53,
SPAG1, ATP5MF, PUSL1, ABCA5, ICMT, CHRNB4, ATP5MC3, FASTK, RNF145, SPTSSB, CFAP119, CLSTN1, POM121L8P, PEX11A, KPNA4, ADAMTS2, HDAC11, RBM41, PPP1R37, LETM1, PPP2R5D, ARHGEF17, ZNF875, NAALAD2, FGF13,
PTPRN2, B3GALNT1, VDAC1P1, ARMC9, PIRT, NDUFA12, LOC100133091, PAWR, TGOLN2, SPDYE3, GPRASP1, GABARAPL2, GCHFR, TMTC1, FDX2, HSPH1, OIP5-AS1, PLD6, CPNE5, SPAG4, PEG3, PEBP1, CHLSN, NIT2, CACNA1G,
UQCR11, CFAP92, INPP1, PRXL2B, PTPA, GRM1, PRORSD1P, LINC00324, STXBP5L, MPV17L, LGALSL, SLC9D1, TXNDC11, KCNJ12, CHST6, PBX4, SPATA33, PLD5, SPMIP6, HINT1, PTPN20, TOR1B, CHSY3, TUSC2, KCNK6,
CFAP410, MARK4, PPOX, AARD, CACNA2D2, ATP5IF1, LYPLA2P1, SLC29A1, PNMA2, ZDHHC1, MMAB, LOC728392, SLC25A10, CADM1, FLVCR1, DALRD3, SLC60A1, NDUFAF1, FAM177A1, MACIR, KHDC1, TCP11L2, COPS7B, SPACA9, NEO1,
STIMATE, FBXL18, MGAT4B, RAB35, CLDN22, ATG16L2, CENPBD2P, DPY19L2P2, STEAP2, ERICH2, TMEM70, NDUFA13, WSCD2, ZNF624, EFHC1, NAA20, KCTD2, RPP38-DT, NBEAL2, PHLDA3, CNTD1, CCDC85A, MMP21, ZDHHC14, LRATD1,
RAB2A, SPATA2, CETN4P, SDHAF4, PJA1, C1orf52, MISO1, UBE2J2, VIPR1, PAXX, ELOC, ARL8A, NUP50, ZDHHC9, BIK, MTFP1, SCUBE1, RABIF, TSR3, MCFD2, ENTPD2, SPATA4, COXFA4, RWDD2B, MRPL34,
TMIE, NECTIN1, SSU72P1, CNIH1, INPP5A, DCDC2, GIT2, NPHP1, CEP290, SLC25A25, BRCC3, SERHL2, LDHD, MMGT1, PDE5A, ARFGAP2, CD99L2, CBX5, ZNF641, TSC22D3, AIFM1, FARP2, DNAH7, L3MBTL2, AGFG1,
FRMPD2, ST6GALNAC5, CFAP43, PCNX3, WDR44, GRB10, GADD45GIP1, TMEM163, PPP1R26, CACYBP, CFAP157, ACTRT1, SDR42E1, SLC4A9, MAPK8IP1, WTIP, RHBDD3, REPS2, P4HA2, LOC100288911, FRAS1, DNAAF19, LRRC14, ADCY8, CHRNA7,
CXCL5, LOC645181, PPM1M, ATP5MK, TGM3, LOC100133920, COX8A, LUZP1, TMEM229A, IL1RAP, TDRD10, ANKEF1, FTO, KIRREL3, MRNIP, ITPK1, STPG1, LINC01341, GRIA4, P4HTM, LGALS8, ANKRD39, SAA2, WFDC3, JMJD7,
RRP12, ELK4, ABAT, SNAPC5, SPRR2G, ZCCHC18, GYPE, GCK, ATRNL1, PEX7, SELENOW, MRPS24
